Organism: Mus musculus
Source: miEAA, TransmiR Transcription factors precursor

microRNAs (36):
- mmu-mir-12179
- mmu-mir-122b
- mmu-mir-19a
- mmu-mir-7047
- mmu-mir-10b
- mmu-mir-206
- mmu-mir-17
- mmu-mir-9-3
- mmu-mir-3535
- mmu-mir-9718
- mmu-mir-92a-1
- mmu-mir-3969
- mmu-mir-20a
- mmu-mir-3473g
- mmu-mir-344d-3
- mmu-mir-9b-3
- mmu-mir-18a
- mmu-mir-6967-1
- mmu-mir-6928
- mmu-mir-9-2
- mmu-mir-122
- mmu-mir-30c-1
- mmu-mir-3057
- mmu-mir-12197
- mmu-mir-196b
- mmu-mir-30e
- mmu-mir-3473b
- mmu-mir-3098
- mmu-mir-1198
- mmu-mir-6236
- mmu-mir-6241
- mmu-mir-12200
- mmu-mir-19b-1
- mmu-mir-615
- mmu-mir-3108
- mmu-mir-707

microRNA set: Ep400
